microRNA set: nodal signaling pathway involved in determination of lateral mesoderm left/right asymmetry
Species: Homo sapiens
Database: miEAA, miRPathDB GO Biological process mature

microRNAs (1):
- hsa-miR-4313
